Organism: Homo sapiens
Source: miEAA, miRTarBase mature

microRNAs (38):
hsa-miR-1468-3p, hsa-miR-3714, hsa-miR-143-5p, hsa-miR-98-5p, hsa-miR-548x-5p, hsa-miR-548ah-5p, hsa-miR-4698, hsa-miR-548g-5p, hsa-miR-6508-5p, hsa-miR-518a-5p, hsa-miR-548f-5p, hsa-miR-365a-3p, hsa-miR-8066, hsa-miR-335-5p, hsa-miR-548aj-5p, hsa-miR-615-3p, hsa-miR-365b-3p, hsa-miR-3944-5p, hsa-miR-8067, hsa-miR-527, hsa-miR-101-3p, hsa-miR-3609, hsa-miR-605-3p, hsa-miR-651-3p, hsa-miR-548aw,
hsa-miR-4699-3p, hsa-miR-1914-3p, hsa-miR-149-5p, hsa-miR-144-3p, hsa-miR-4311, hsa-miR-3154, hsa-miR-193b-3p, hsa-miR-4330, hsa-miR-6809-5p, hsa-miR-186-5p, hsa-miR-4766-5p, hsa-miR-4684-3p, hsa-miR-582-5p

microRNA set: ANKRD11
